GO term: nuclear telomere cap complex
Species: Danio rerio
Database: Gene Ontology annotations
Description: A complex of DNA and protein located at the end of a linear chromosome in the nucleus that protects and stabilizes a linear chromosome.
Identifier: GO:0000783
Parent terms: is a telomere cap complex; is a nuclear protein-containing complex
Child terms with annotated genes: shelterin complex (5); CST complex (3)
Aspect: cellular component
Evidence codes: IEA electronic annotation

Genes annotated directly (1):
- acd (ACD shelterin complex subunit and telomerase recruitment factor): part of, IEA

Further genes annotated to more specific terms (7):
stn1, ctc1, terf2ip, ten1, zgc:113263, terf2, tinf2
